GO term: microtubule polymerization
Species: Homo sapiens
Database: Gene Ontology annotations
Description: The addition of tubulin heterodimers to one or both ends of a microtubule.
Identifier: GO:0046785
Synonyms: microtubule assembly
Parent terms: is a microtubule polymerization or depolymerization; is a protein polymerization; is a supramolecular fiber organization
Child terms with annotated genes: microtubule nucleation (33)
Aspect: biological process
Evidence codes: IBA biological aspect of ancestor; IDA direct assay; IEA electronic annotation; IMP mutant phenotype; ISS sequence or structural similarity; TAS traceable author statement

Genes annotated directly (17):
- CFAP100 (cilia and flagella associated protein 100): involved in, IDA PMID:37192300
- CKAP5 (cytoskeleton associated protein 5): involved in, TAS PMID:26323690; IEA; IBA
- CNP (2',3'-cyclic nucleotide 3' phosphodiesterase): involved in, ISS (part of oligodendrocyte differentiation)
- CPAP (centrosome assembly and centriole elongation protein): involved in, IMP PMID:15047868
- FGF13 (fibroblast growth factor 13): involved in, ISS; IEA
- HDGFL3 (HDGF like 3): involved in, ISS; IEA
- MAP4 (microtubule associated protein 4): involved in, IDA PMID:10791892; IDA (part of microtubule cytoskeleton organization) PMID:34782749
- MAP7D3 (MAP7 domain containing 3): involved in, IDA PMID:24927501
- MAPRE1 (microtubule associated protein RP/EB family member 1): involved in, IEA
- MAPT (microtubule associated protein tau): involved in, IDA PMID:26996940; TAS (causally upstream of cell division; causally upstream of transport; causally upstream of cell motility; causally upstream of cellular component organization) PMID:26996940
- TPPP (tubulin polymerization promoting protein): involved in, IDA PMID:18028908; IEA; ISS; IBA
- TPPP2 (tubulin polymerization promoting protein family member 2): involved in, IEA; IBA
- TPPP3 (tubulin polymerization promoting protein family member 3): involved in, IEA; IBA
- TRPV4 (transient receptor potential cation channel subfamily V member 4): involved in, ISS; IEA
- TUBA1A (tubulin alpha 1a): involved in, IEA
- TUBB1 (tubulin beta 1 class VI): involved in, IEA
- ZNF207 (zinc finger protein 207): involved in, ISS

Shown not to apply (1):
- PIN1 (peptidylprolyl cis/trans isomerase, NIMA-interacting 1): involved in, IDA PMID:26996940

Further genes annotated to more specific terms (31):
SLAIN2, SLAIN1, TUBGCP2, TUBGCP4, AKAP9, CCDC66, SSNA1, TUBGCP6, CSNK1D, NDE1, TUBGCP3, CLASP2, CCDC57, MZT2A, TPX2, NDEL1, TUBG2, CEP192, GOLGA2, CLASP1, NIN, BLOC1S2, ACTB, HAUS2, RANBP9,
MZT1, NEDD1, PCNT, TUBG1, TUBGCP5, MZT2B
